Organism: Mus musculus
Source: Gene Ontology annotations
Aspect: biological process
Evidence codes: IMP mutant phenotype

Genes annotated directly (2):
- Rbpj (recombination signal binding protein for immunoglobulin kappa J region): involved in, IMP PMID:15466160
- Dll4 (delta like canonical Notch ligand 4): involved in, IMP PMID:15466160

GO term: blood vessel lumenization
The process in which a developing blood vessel forms an endothelial lumen through which blood will flow.
Identifier: GO:0072554
Parent terms: is a endothelial tube morphogenesis; part of blood vessel morphogenesis
